CYTOPLASMIC RIBONUCLEOPROTEIN GRANULE
Homo sapiens, Enrichr library COMPARTMENTS Curated 2025

Set type: proteins located in a subcellular compartment
Resource: https://compartments.jensenlab.org/Search

Genes (243):
AGO1 AGO2 AGO3 AGO4 AICDA AJUBA ANG ANKRD34A ANKRD34B ANKRD34C APOBEC3A_B APOBEC3B APOBEC3C APOBEC3D APOBEC3F APOBEC3G APOBEC3H ASZ1 ATXN2 ATXN2L BARD1 BMAL1 BTBD1 BTBD2 CAPRIN1
CARHSP1 CDC42 CDK9 CELF1 CHTOP CIRBP CLOCK CMA1 CNOT1 CNOT2 CNOT3 CNOT7 CNOT8 CNOT9 CTSG CTSH DAZAP2 DCP1A DCP1B DCP2 DCPS DDX1 DDX19A DDX19B DDX25
DDX3X DDX3Y DDX4 DDX6 DHX36 DHX9 DIS3L2 DNAJC5 DYNC1I1 DYRK3 EDC3 EDC4 EID1 EIF2S1 EIF3B EIF4E EIF4E2 EIF4EBP2 EIF4ENIF1 EIF4G1 ELAVL1 ENDOV EXD1 FAM184A FLG
FMR1 FXR1 FXR2 G3BP1 G3BP2 GABPB1 GARRE1 GHR GIGYF2 GRB7 HABP4 HELZ HELZ2 HENMT1 HIPK2 HNRNPK HNRNPU HOXD10 ICOSLG IGF2BP1 IGF2BP2 IGF2BP3 INA IQGAP1 KHNYN
KPNB1 LARP1 LARP1B LARP4B LIG4 LIMD1 LIN28A LOC102723996 LSM1 LSM14A LSM14B LSM2 LSM3 LSM4 LSM6 MAEL MAP1LC3C MAPT MBNL1 MCC MCRIP1 MCRIP2 MEX3A MEX3B MOV10
MOV10L1 MYH1 NANOS2 NANOS3 NBDY NFKBIZ NLRP4 NUFIP2 NYNRIN OGFOD1 PABPC1 PABPC1L PABPC1L2A PABPC1L2B PABPC3 PABPC4 PABPC4L PABPC5 PAN3 PATL1 PATL2 PCBP1 PIWIL1 PIWIL2 PIWIL3
PIWIL4 PMS2 PNRC1 PNRC2 POLDIP3 POLI POLR2G POTEF PPP6R2 PRKAA2 PSMA2 PSMA4 PSMA6 PSMC2 PSMC3 PUM1 PUM2 QKI RBFOX1 RBM20 RBM4 RBPMS RBPMS2 RC3H1 RC3H2
RNASE1 RNF135 ROCK1 ROCK2 RPL28 RPL6 RPLP0 RPS4X RPS6 RPTOR SAMD4A SAMD4B SARNP SERPINB1 SHB SHFL SLC39A2 SMG1 SMN1 SMN2 SNCAIP SNRPB2 SNRPG SOCS1 SQSTM1
SSB STAU1 STAU2 SYNE1 TAF5L TDRD1 TDRD5 TDRD6 TDRD7 TDRD9 TDRKH TIA1 TIAL1 TNRC6A TNRC6B TNRC6C TOP1 TRIM21 TRIM25 TRIM5 TRIM71 TSTD1 TUBA1A TUBB TUT4
UBAP2 UHMK1 UPF2 USP3 VCP WTIP YBX1 YTHDF1 YTHDF2 YTHDF3 ZC3H12A ZC3H12B ZC3H12C ZC3H12D ZFAND1 ZFP36 ZFP36L1 ZNFX1
